positive regulation of cholesterol import
Sus scrofa, Gene Ontology annotations

Any process that activates or increases the frequency, rate or extent of cholesterol import.

Identifier: GO:1904109
Synonyms: positive regulation of cholesterol uptake; up regulation of cholesterol import; up regulation of cholesterol uptake; up-regulation of cholesterol import; up-regulation of cholesterol uptake; upregulation of cholesterol import
Parent terms: is a positive regulation of cholesterol transport; is a regulation of cholesterol import
Regulates: positively regulates cholesterol import
Aspect: biological process
Evidence codes: IEA electronic annotation

Genes annotated directly (1):
- MPO (myeloperoxidase): involved in, IEA
